Organism: Bos taurus
Source: Gene Ontology annotations
Aspect: biological process
Evidence codes: IBA biological aspect of ancestor; IEA electronic annotation; ISA sequence alignment

Genes annotated directly (6):
- PRKACA (protein kinase cAMP-activated catalytic subunit alpha): involved in, IEA
- ATP1A3 (ATPase Na+/K+ transporting subunit alpha 3): involved in, IBA; IEA
- ATP1B3 (ATPase Na+/K+ transporting subunit beta 3): involved in, IBA; IEA
- KCNJ13 (potassium inwardly rectifying channel subfamily J member 13): involved in, IEA
- ATP1A2 (ATPase Na+/K+ transporting subunit alpha 2): involved in, IBA; IEA
- KCNMA1 (potassium calcium-activated channel subfamily M alpha 1): involved in, ISA PMID:8973172

Genes annotated directly: involved in, IBA (6):
ATP12A ATP1A1 ATP1B1 ATP1B2 ATP4A ATP4B

GO term: intracellular potassium ion homeostasis
A homeostatic process involved in the maintenance of a steady state level of potassium ions within a cell.
Identifier: GO:0030007
Synonyms: cellular potassium ion homeostasis
Parent terms: is a intracellular monoatomic cation homeostasis; is a potassium ion homeostasis
